ubiquitin-like protein ligase binding
Xenopus tropicalis, Gene Ontology annotations

Binding to a ubiquitin-like protein ligase, such as ubiquitin-ligase.

Identifier: GO:0044389
Synonyms: E3 protein ligase binding; small conjugating protein ligase binding
Parent terms: is a enzyme binding
Child terms with annotated genes: ubiquitin protein ligase binding (31)
Aspect: molecular function
Evidence codes: IBA biological aspect of ancestor; ISS sequence or structural similarity

Genes annotated directly (1):
- sox9 (SRY-box 9): enables, ISS

Genes annotated directly: enables, IBA (4):
parp9 sumo2 paip2b sumo3

Further genes annotated to more specific terms (31):
cul1, cacul1, ubox5, sncaip, map1lc3c, map1lc3b, nlk.2, spopl, map1lc3a, rhobtb3, det1, cul3, trim37, ccdc50, LOC116406464, gabarapl1, erlin2, nploc4, fhit, cul2, erlin1, ube2w, cul4b, gabarapl2, axin2,
cul4a, LOC100496229, cul5, gabarap, cacybp, spop
